Organism: Rattus norvegicus
Source: Gene Ontology annotations
Aspect: biological process
Evidence codes: IEA electronic annotation; IMP mutant phenotype; ISO sequence orthology

Genes annotated directly (3):
- Amt (aminomethyltransferase): involved in, IEA
- Gldc: involved in, IEA; ISO
- Gnmt: involved in, IMP PMID:18501206

Further genes annotated to more specific terms (4):
AABR07067762.1, Gcshl1, ENSRNOG00000069283, Gcsh

GO term: glycine catabolic process
The chemical reactions and pathways resulting in the breakdown of glycine.
Identifier: GO:0006546
Synonyms: glycine breakdown; glycine catabolism; glycine degradation
Parent terms: is a glycine metabolic process; is a amino acid catabolic process; is a proteinogenic amino acid catabolic process
Child terms with annotated genes: glycine decarboxylation via glycine cleavage system (6)
